# Amaurosis fugax

Organism: Homo sapiens
Source: Human Phenotype Ontology gene annotations

A transient visual disturbance that is typically caused by a circulatory, ocular or neurological underlying condition.

Genes with this phenotype in their diseases (44):
- HLA-B (major histocompatibility complex, class I, B): Giant cell arteritis (ORPHA:397, occasional); Takayasu arteritis (ORPHA:3287, occasional)
- TET2 (tet methylcytosine dioxygenase 2): Essential thrombocythemia (ORPHA:3318, very frequent)
- RAPGEF2 (Rap guanine nucleotide exchange factor 2): Familial adult myoclonic epilepsy (ORPHA:86814, occasional)
- EPCAM (epithelial cell adhesion molecule): Lynch syndrome (ORPHA:144, occasional)
- ATM (ATM serine/threonine kinase): Familial colorectal cancer Type X (ORPHA:440437, occasional)
- ADA2 (adenosine deaminase 2): Sneddon syndrome (ORPHA:820, frequent)
- YEATS2 (YEATS domain containing 2): Familial adult myoclonic epilepsy (ORPHA:86814, occasional)
- NPAT (nuclear protein, coactivator of histone transcription): Familial colorectal cancer Type X (ORPHA:440437, occasional)
- MSH6 (mutS homolog 6): Lynch syndrome (ORPHA:144, occasional)
- PIK3CA (phosphatidylinositol-4,5-bisphosphate 3-kinase catalytic subunit alpha): Lynch syndrome (ORPHA:144, occasional)
- POLE (DNA polymerase epsilon, catalytic subunit): Familial colorectal cancer Type X (ORPHA:440437, occasional)
- TNRC6A (trinucleotide repeat containing adaptor 6A): Familial adult myoclonic epilepsy (ORPHA:86814, occasional)
- SEMA4A (semaphorin 4A): Familial colorectal cancer Type X (ORPHA:440437, occasional)
- MPL (MPL proto-oncogene, thrombopoietin receptor): Essential thrombocythemia (ORPHA:3318, very frequent)
- SAMD12 (sterile alpha motif domain containing 12): Familial adult myoclonic epilepsy (ORPHA:86814, occasional)
- MLX (MAX dimerization protein MLX): Takayasu arteritis (ORPHA:3287, occasional)
- POLD1 (DNA polymerase delta 1, catalytic subunit): Familial colorectal cancer Type X (ORPHA:440437, occasional)
- PMS1 (PMS1 homolog 1, mismatch repair system component): Lynch syndrome (ORPHA:144, occasional)
- SCN1A (sodium voltage-gated channel alpha subunit 1): Familial or sporadic hemiplegic migraine (ORPHA:569, very rare)
- MUTYH (mutY DNA glycosylase): Familial colorectal cancer Type X (ORPHA:440437, occasional)
- ATP1A2 (ATPase Na+/K+ transporting subunit alpha 2): Familial or sporadic hemiplegic migraine (ORPHA:569, very rare)
- IL12B (interleukin 12B): Takayasu arteritis (ORPHA:3287, occasional)
- MARCHF6 (membrane associated ring-CH-type finger 6): Familial adult myoclonic epilepsy (ORPHA:86814, occasional)
- MLH1 (mutL homolog 1): Lynch syndrome (ORPHA:144, occasional)
- CHEK2 (checkpoint kinase 2): Familial colorectal cancer Type X (ORPHA:440437, occasional)
- CTNND2 (catenin delta 2): Familial adult myoclonic epilepsy (ORPHA:86814, occasional)
- PRRT2 (proline rich transmembrane protein 2): Familial or sporadic hemiplegic migraine (ORPHA:569, very rare)
- PTPN22 (protein tyrosine phosphatase non-receptor type 22): Giant cell arteritis (ORPHA:397, occasional)
- BRCA2 (BRCA2 DNA repair associated): Familial colorectal cancer Type X (ORPHA:440437, occasional)
- RPS20 (ribosomal protein S20): Familial colorectal cancer Type X (ORPHA:440437, occasional)
- TP53 (tumor protein p53): Essential thrombocythemia (ORPHA:3318, very frequent)
- CNTN2 (contactin 2): Familial adult myoclonic epilepsy (ORPHA:86814, occasional)
- KRAS (KRas proto-oncogene, GTPase): Lynch syndrome (ORPHA:144, occasional)
- BMPR1A (bone morphogenetic protein receptor type 1A): Familial colorectal cancer Type X (ORPHA:440437, occasional)
- CALR (calreticulin): Essential thrombocythemia (ORPHA:3318, very frequent)
- PMS2 (PMS1 homolog 2, mismatch repair system component): Lynch syndrome (ORPHA:144, occasional)
- HLA-DRB1 (major histocompatibility complex, class II, DR beta 1): Giant cell arteritis (ORPHA:397, occasional)
- CACNA1A (calcium voltage-gated channel subunit alpha1 A): Familial or sporadic hemiplegic migraine (ORPHA:569, very rare)
- ADRA2B (adrenoceptor alpha 2B): Familial adult myoclonic epilepsy (ORPHA:86814, occasional)
- MSH2 (mutS homolog 2): Lynch syndrome (ORPHA:144, occasional)
- P4HA2 (prolyl 4-hydroxylase subunit alpha 2): Giant cell arteritis (ORPHA:397, occasional)
- SH2B3 (SH2B adaptor protein 3): Essential thrombocythemia (ORPHA:3318, very frequent)
- TGFBR2 (transforming growth factor beta receptor 2): Lynch syndrome (ORPHA:144, occasional)
- JAK2 (Janus kinase 2): Essential thrombocythemia (ORPHA:3318, very frequent)

Identifier: HP:0100576
Parent terms: is a Abnormality of vision
